# FOXE3 (forkhead box E3)

Organism: Homo sapiens
Source: ChEA3 tissue library, breast
Content: genes co-expressed with the factor in samples of this tissue

Co-expressed genes (300):
RP11-336N8.1 OR5L2 IGKV2D-24 DCAF13P2 RP1-101G11.2 PES1P1 TGM7 RP11-348M3.6 AC004985.12 FAM90A27P RPL7P51 CLCP2 SPATA31D1 FABP12P1 DDX39AP1 OR4F4 IGHVII-60-1 RP4-775C13.3 TRBV5-3 OR2T29 BRD9P1 RP11-48L13.1 BOD1P2 DPPA5P2 RP11-545E8.1
OR4N5 RP11-460E7.9 PGGT1BP2 EPHB6 RP11-61F5.1 OR5B2 MS4A2 RP5-944M2.4 OR5AW1P RPL12P23 TEX21P IFNWP15 NEU2 OR2A13P OR5AK1P OR2AP1 RP3-388N15.2 DUXAP4 RP11-342M1.7 OR2H4P RARRES2P5 MED28 LCE4A RP11-713C19.1 CLUHP6
DNMT3L TRIM64DP CTD-2623H2.7 PHB1P10 RP11-646E18.3 OR2T2 DNAJA1P4 KCNA10 OR2T5 CTD-2535L24.2 SCRT2 RP11-254A17.1 IGHV3OR16-6 RP11-736I10.2 OR5BE1P RP11-118B18.3 RP11-41L14.1 RP5-996D20.3 OR9A1P FTLP15 SYPL2 KRTAP16-1 THA1P SPDYE20P ADAMTS7P1
IGKV1-35 KRTAP9-1 GPR101 ZSWIM2 PHB1P1 RHBDL1 RP11-176H8.3 RP11-775L16.1 UBFD1P1 AC103564.6 RPSAP71 OR2AD1P ACTRT1 UGT2A3P7 RP11-206P5.2 RP11-659G9.1 RP11-655G22.2 FGFR3P5 ACKR5 IGKV3D-7 RP11-583F24.5 RPL36P18 KPRP CTD-2033D24.2 DACT2
AP000797.1 RP11-1K3.1 KRT128P LMX1A AC022210.2 EFL1P2 CNOT3 RP11-738O11.9 RP11-332P22.2 RP11-12D5.4 DNM1P32 OR5A2 ZFC3H1 C3orf22 ZKSCAN7P1 OR5L1 GS1-590J6.2 RP3-508D13.1 OR1D5 RP11-684B2.3 VN1R64P IGHVIII-25-1 BTNL3 FTH1P26 NGB
OR2X1P RP11-160C18.4 TSR2 OCM2 CFC1 OR10H3 RP11-420H19.2 LCE2C RP3-359N14.1 RP3-406C18.1 MRPS21P6 RP11-38O23.3 KIR3DL1 OR7E90P LCE2B FECHP1 RP11-569D9.5 RP11-77G22.2 RP11-428P16.2 RP11-440L16.1 RP11-748L13.7 VN1R69P AC002984.2 RPS17P17 ADAM3B
SLC25A15P3 ATF4P3 OR1C1 TXNRD3 NUTM2HP CCR3 ANO7L1 CTAGE13P VN1R13P AL356289.1 RP11-578F21.13 DNAJA1P2 PKHD1 IFNWP9 RP1-197J16.1 RP11-118N24.2 IFNA4 KPLCE AC026150.6 MTND4LP31 RPL3P9 OR2Q1P SLC39A7 AC007618.3 CTC-233O10.1
RP11-62G11.1 SLC6A19 TRAV8-5 RP11-680G24.1 ACTL6B KRT71 RP11-179G8.1 GZMB CTF2P RP11-284H12.1 RP11-382B18.6 MTND3P24 CBX1P4 RP11-430H12.2 SIN3B PRAMEF7 IGHV3-37 PLET1 RPL17P45 SRRT OR7G2 PRAMEF32P RP11-219I21.1 MRPL9P1 AC012493.1
AC011515.2 NBPF21P RP11-727A23.8 OR5H1 EPX PSG6 FGFRL1 DISP3 RP11-419L20.2 AC092159.1 RP11-367J7.4 RP4-775C13.2 DUOXA2 SIGLEC5 OR6X1 DUX4L52 RP11-362B23.1 CCDC188 NANOGP6 RPSAP64 RPL23AP27 OVOL3 RP11-344G13.2 ARL2BPP5 GSX1
SAGE4P LCE6A RP11-335F8.2 AC092638.1 CUBNP2 RBMXL3 YBX3P1 ATG16L2 IFNA12P FCAMR AC114760.1 GJC1 SLC25A20 TIMM17BP1 TEX46 IGKV1D-35 RP11-552J9.12 WBP1LP6 SUMO2P19 RP11-25P11.2 GABRG1 CYP4F9P MICC RPL31P57 IGKV2D-36
IGKV2-10 RP5-981L23.2 GSG1L2 AC105342.1 RP11-719N22.1 CFTRP2 LCE1D RP11-428P16.3 PRR20C NXPE2 CHRFAM7A RP11-618M23.1 PLA2G12B SERTM2 OR4A17P AC096649.1 AC093106.6 LCE2A CICP3 RP11-453O22.1 OR7E28P RP11-32A1.2 VTA1P2 IL9RP2 RP11-467M13.2
TGM6 RP11-134N8.2 AC010240.2 TCEAL4P1 CIB3 RP11-813B8.1 RP11-795F19.5 EVX2 GAPDHP31 TUBB3P2 PNPLA5 OR4A7P IGHV3-36 MRPS33P4 BPI PRR20A PRR20B PRR20D PRR20E CASP3P1 RP6-159A1.2 ZDHHC22 SHD OR10A3 GLULP4
